Organism: Homo sapiens
Source: KEA3, The Kinase Library library
Content: substrates predicted from peptide-array kinase motifs

Predicted substrates (864):
NELFE, LLGL2, SLC18B1, NRGN, ARHGAP39, CMYA5, DVL3, SUGP2, BICDL2, CLIP4, LMOD1, SNAI2, TRAF2, AHNAK2, POTEI, PFKM, PHF14, UCK1, RECQL, MTDH, DRD1, CABLES2, ROCK2, SEMA6B, CAMKK2,
CD74, CHERP, KDF1, PHF3, VHL, TACSTD2, HEATR3, ZCCHC17, TMEM131, TIMELESS, OXR1, ARHGAP29, HDAC9, KIF23, LRCH4, RNF123, ZFP62, SON, CD6, PKP3, RALGAPA2, GOLGA8J, EWSR1, SAMHD1, NKX3-1,
MYH1, TRIM17, STARD8, LYAR, DAPK2, SORBS1, PDE4C, PLEK, CEP112, NET1, GOLGA8H, EIF2D, PTPN12, VTN, LTV1, NOP2, CEP131, SENP1, AHCTF1, ZFP36L1, PLPP7, EPB41L1, DVL1, PKN2, DSN1,
CASKIN1, PLEKHN1, LATS1, NSFL1C, PRKCQ, CAMSAP2, PLCD3, ACTG2, PDLIM5, KPNA3, AFAP1L2, TBC1D4, PIP5K1A, DDX39A, MINK1, PTGER4, ARHGAP9, ZZEF1, EIF3C, CAD, NOC3L, MARK1, PLEKHO1, MIS18BP1, BAG6,
TBC1D22B, EPB41L4B, NFATC2IP, SRRM2, PFKP, CLASP1, SSX2IP, MYBPC3, PDE4B, RAB11FIP2, MAP1LC3A, NAV2, ZFP90, EPB41, KRT18, DLC1, MYH11, ACLY, IKBKG, NLGN4X, MAP4K2, ASAP1, RASSF8, KIF27, PFAS,
TBC1D5, ESPL1, DST, CLSPN, KIR2DL4, RIGI, ALKBH5, RUNX2, TDRP, ESR2, APOBEC3G, PTPN14, CLASP2, SRSF10, CCDC88C, GANAB, ERN1, RASGRP1, RAB2B, HNRNPUL1, FRAS1, ARHGEF18, ERCC5, RAB42, WIPF2,
RAPGEF2, CASP6, SETX, ARHGAP35, SMARCC1, FRMD8, VIPR1, PI4K2A, RBM5, RAP1GAP2, NIN, HRH1, DCLK2, CIRBP, SF3B1, MC4R, BIRC5, ILF3, SHKBP1, QARS1, SVIL, RBMX, RIPOR2, WNK1, SLC9A3,
LRP2, PCNT, FARP2, CLPTM1, SRGAP2, TNNT2, BCLAF1, ARID5B, SLC45A4, MYO10, EEIG2, ABLIM1, CARD14, SP100, PFN1, UNC45A, GRIN1, MXRA7, MAPKAP1, PDPK1, ZMYM5, ZKSCAN1, TNS2, RPL7L1, MYO18A,
PKP2, MOB3A, KANK2, PDZK1IP1, ACTG1, MKNK2, RIF1, TTN, KIAA0930, DOCK8, HIVEP2, DR1, WARS1, MOB1A, ADD3, MIIP, PLXNB1, KIAA1671, DDIAS, EPB41L2, KCNH2, LMNA, WDR26, SETD2, TJP2,
EXPH5, TMEM74, CDR2L, ACTB, CTNNB1, HEXIM1, PHF2, RPL28, RGPD6, CDC42EP1, NKTR, PPP2R5D, ZNF561, ERCC3, EXOC2, GAP43, NUMBL, CCT7, SENP3, ABL1, MAP4K1, PRPF31, DENND2C, NEO1, SRSF7,
SLA, ZNF106, TFE3, MICAL3, SYTL1, KCNJ16, NCF1, HCFC2, ABLIM2, ANK3, IGF1R, ZNF185, RECQL5, TFRC, SEC23A, KCNAB2, SERPINB2, AICDA, RANBP2, ARHGAP23, SH3PXD2A, SASH1, IGF2BP2, ARX, RGPD8,
ARHGEF28, SCRIB, GNAZ, RBM14, POTEE, CYP2E1, KLF10, SEMA4D, FN1, SMCHD1, PPP1R12C, DOCK6, DSP, SHC1, RASAL3, PEAR1, MYH3, NEK6, PPP1R12A, PBRM1, DUOX1, HNRNPH2, ADRA1D, TFEB, DDX46,
PRPSAP2, ARHGEF38, THOC3, LRCH3, TBC1D1, RPRD2, ARHGAP21, PLEKHG3, PRKD1, SACK1H, BLVRA, MPRIP, CDCA7, SPIRE2, CLK3, IL9R, ADAM17, ZC3H13, SNRPA1, MATR3, DENND6A, CDC42BPG, HMBOX1, CACNA1C, PCNX1,
ADD1, PPP1R3A, MARCKSL1, KRI1, CNOT1, PRKAR2A, PDE4A, PTK2B, RPL27A, ANK2, DEF6, PIGB, MTCL1, SUCO, RUBCN, ZFP36L2, RTTN, NFATC1, BECN1, MELK, MOB1B, HIVEP3, SPIRE1, TPD52L1, CLINT1,
PPP1R3G, LMO7, PFKFB2, FAM53B, BAIAP2, MAP3K20, NF1, GMIP, PACSIN2, FOXK2, SLC4A4, FOXG1, OASL, PPHLN1, EAF1, BAIAP2L2, GOLGA4, OSBPL3, MAP4K4, SIPA1, ATR, SPEG, TUT7, OBSCN, HASPIN,
CHKB, WDFY3, AKAP12, EIF4B, SLK, SNX3, UIMC1, RPS6KA5, BMPER, GOLGA8K, PSMA2, CHGB, SH3GL1, INCENP, SH3RF3, CAAP1, CAMKK1, MKI67, USP7, CFTR, RPS6KA2, NGEF, KIF4A, ZNF638, SLC20A1,
JADE2, RGPD5, SLBP, REEP3, MORC3, DAPK3, PKN3, NFKB2, SNX17, PSMB1, NUMA1, MEPCE, HLA-A, DDX20, TNS3, KCNMB4, DDX3X, NHSL1, CORO1B, ZNF395, ABL2, PKP1, BCL7C, RIN2, MBP,
KIF13B, PINX1, DUSP11, REEP4, PLD1, EPS8, FLT3, SLC20A2, NCOA5, SRSF4, BAZ1A, FKBP15, PTPRA, IFI16, EIF3E, PDE4D, PDE7B, RHBDF1, SMARCB1, MCM6, GRIPAP1, MAP3K11, SCNM1, RPL34, SNX12,
ILK, REV1, UNC119B, LMNB2, YWHAZ, NAMPT, PARD3B, DAGLB, CLK2, PRKAG2, CHCHD6, TRPM8, ZNF318, LARP1, YAP1, ZNF609, CDC25A, GSK3A, EIF5B, ZMYM4, ARHGEF16, RICTOR, SAXO6, RBM28, SSH3,
BORCS6, HMGB1, PROSER2, TSC2, GOLGA8T, PLCG1, UVRAG, EPS8L2, RGS18, PIGX, ACIN1, E2F7, VPS13D, GAS2L1, PHLDB1, ELOA, MKNK1, KMT2E, NOS3, RIPOR1, OGFR, MARK2, EBNA1BP2, RPS6, NOP56,
XRCC6, EXOSC1, KMT2C, NUFIP2, MYOD1, PRKG1, CDC34, KNL1, PRKCA, PRPF38B, MARK4, RELA, SUPT6H, NUP153, SUGT1, DISP2, LBR, HECTD4, NHSL3, RSF1, ADCY5, PRKDC, DDRGK1, H2BC26, PARD3,
CDK17, MYH6, UGT1A3, ZDHHC5, TP53, RAD51, APOBEC3B, SRPRA, DLGAP1, ZFHX3, DYNC2I1, BDP1, GRHL1, TP53RK, CDC42BPA, ACTA1, GABRB3, NPM1, CSPG4, KIF19, VIPR2, CHD2, EIF3CL, ECT2, LRCH2,
SASH3, ARAP2, LIMCH1, CERT1, SFR1, VIPAS39, INPP5D, ARHGEF17, RPS6KA4, CLCN2, ESYT1, OGA, IQGAP2, ACTA2, PLEC, MAK16, STK11, LARP4B, RASAL2, PLS1, FIGNL1, AHNAK, PARN, MYH14, P4HB,
RPS27L, PHACTR4, DDX56, VPS50, PLEK2, TRPC6, TWIST1, SH3RF1, UBR5, MAP9, PPARGC1A, TREML1, RUNDC3A, MRE11, GRM7, ADRA1A, CDCA7L, REV3L, BIVM-ERCC5, NSD2, H2BC11, AQP9, ESR1, RPS27, SACK1G,
TEX2, PTPN11, ARHGAP19, ZNF407, KCTD3, MDM2, DUSP10, KCNK5, PRM2, IRS1, SSRP1, VASP, DYNC1H1, RPS6KA3, RAB2A, RHOBTB3, RPS6KA1, DPYSL2, MARK3, PPP4R3A, EEF2K, ITPR3, WAPL, PEX1, DOCK5,
TRPC3, LIMD2, ADD2, FOXP4, ZNF622, BRAP, PARVA, RACGAP1, STAC2, CFDP1, CEP170B, PRICKLE2, ZFC3H1, MYH9, CYTH2, RANGAP1, LIMA1, APBB2, STARD13, CDCA8, RAB11FIP1, NUMB, BANF1, SRC, SLC66A2,
DRD2, PIP5K1C, TANC1, PTS, PHACTR2, SERBP1, PRICKLE3, KDM1A, MYH7, CARHSP1, KCNK2, BAZ2A, RASSF1, CARD9, PDE7A, SNX4, ARFIP1, UBE2O, PLEKHG4, NAV3, SGTB, NIT2, PLEKHA3, POR, YWHAB,
CEP170, SSTR5, ROCK1, NAV1, NOX5, RASGRP3, UBE4B, CBARP, LCK, STON2, SGCB, LIMK2, TCF20, ZC3H7A, TRIR, TRA2A, SRSF5, AKAP6, PPP1R8, SRSF3, PIK3AP1, ARHGAP15, GTF2I, TRAPPC14, OSBPL10,
RHPN2, ARHGDIA, TOPBP1, IGHMBP2, DTL, DHX30, HSP90AB1, DBNL, OGT, DMXL2, TACC2, MYH4, PKN1, SFXN5, GRIA1, NOLC1, RASGRP2, CWC22, THRAP3, ASH1L, GSK3B, FNIP1, TNS1, KALRN, HDAC4,
TNFRSF4, SNTB1, NGFR, EPB41L3, CASKIN2, GIT2, BLTP2, CARMIL1, ZNF687, AKAP5, SH2D3A, COBLL1, SRSF6, KCTD10, H2BC3, SFPQ, MYH8, PUM1, FHOD1, NCOR1, ABCC4, CDK16, GOLGA8M, MACF1, TERF2IP,
IGFBP3, PRKCD, PLEKHA5, SUCLG1, YWHAG, MTUS1, ELF1, KIF24, NCAPH2, MYO9B, NFKB1, RTKN, RPS6KA6, SLAIN2, FOXK1, FOXP1, KMT2A, WRNIP1, PACS2, TNFRSF11A, CRACDL, PDLIM2, ARFGAP3, NUP107, VDR,
CABLES1, MYH2, TOR1AIP1, SEPHS1, SQSTM1, CDCA2, MPHOSPH8, UBAP1, LLGL1, ETHE1, UBXN1, ARHGAP45, CDC25C, MYG1, COA6, ZNF507, BLTP1, SH3BP2, CRYBG1, UBE2J1, DAPP1, S1PR1, STK39, DENND4C, TASOR,
TNIK, PFKFB3, FRMD4B, PPP6R3, NFIC, TRMT11, PCLO, MAPT, VCP, RWDD4, AKAP9, PTK6, MIDEAS, PYGB, BNC1, INF2, ZZZ3, HNRNPU, NUP98, RALB, FXYD1, S1PR4, ABTB3, ERBB2, GATA2,
AGO2, LATS2, FGG, RUNX3, KCNAB1, MARCKS, HSPA4, DGKD, PA2G4, LIMD1, BCR, FAM135A, POTEJ, HECTD1, CHAF1A, H2BC21, ARID3A, SPEN, RNF111, UCKL1, RSBN1, BMP2K, CCDC8, EZH2, CD5,
RAB25, ARHGAP25, EMC4, POTEF, SART1, ACTC1, PEBP1, TNPO1, TBC1D10C, DENND4A, AKT1, EDNRA, RUNX1, RND3

Kinase: DRAK1 (serine/threonine kinase 17a)
